abnormal circulating homocysteine level
Mus musculus, Mouse Genome Informatics, Mammalian Phenotype annotations of single-gene genotypes

aberrant amount in the blood of sulfur-containing alpha-amino acid found in the plasma; blood levels are regulated by folic acid, vitamin B6 and vitamin B12

Identifier: MP:0006076
Synonyms: abnormal blood serum homocysteine level
Parent terms: is a abnormal circulating amino acid level
Child terms with annotated genes: decreased circulating homocysteine level (2); increased circulating homocysteine level (13)

Genes whose perturbation gives this phenotype (2):
- Mtrr (5-methyltetrahydrofolate-homocysteine methyltransferase reductase): Mtrr<Gt(XG334)Byg>/Mtrr<Gt(XG334)Byg> PMID:17369066
- Cbs (cystathionine beta-synthase): Cbs<tm1Unc>/Cbs<+> PMID:7878023

Further genes annotated to more specific terms (13):
Chdh, Folr1, Qdpr, Apoe, Cd320, Hcfc1, Mtr, Pemt, Mmachc, Slc46a1, Mthfr, Slc38a3, Cth
